# AACGCAC

Organism: Arabidopsis thaliana
Source: miEAA, miRBase Seed family mature

microRNAs (1):
- ath-miR2939
